Curated gene-disease associations, DisGeNET
Organism: Homo sapiens
Each line gives the genes, then the name.

FHL1 -> URUGUAY FACIOCARDIOMUSCULOSKELETAL SYNDROME
USH1C -> USHER SYNDROME, TYPE IC
CDH23, PCDH15 -> USHER SYNDROME, TYPE ID
USH1G -> USHER SYNDROME, TYPE IG
USH2A, PDZD7 -> USHER SYNDROME, TYPE IIA
HARS1 -> USHER SYNDROME, TYPE IIIB
CIB2 -> USHER SYNDROME, TYPE IJ
ARSG -> USHER SYNDROME, TYPE IV
ERCC6 -> UV-SENSITIVE SYNDROME 1
ERCC8 -> UV-SENSITIVE SYNDROME 2
UVSSA -> UV-SENSITIVE SYNDROME 3
UVSSA, ERCC6, ERCC8 -> UV-Sensitive Syndrome
DDIT3, PPIF -> Ulcer
TBX3 -> Ulnar-mammary syndrome
KCNT1 -> Uncinate Seizures
TGM3, PADI3, TCHH -> Uncombable hair syndrome
CCK, TRH -> Unconscious State
RSPH4A -> Underweight
EPHB1, ALPK2 -> Undifferentiated carcinoma of ovary
KMT2A -> Undifferentiated type acute leukemia
KCND3 -> Unexplained sudden death
RPGRIP1 -> Unidirectional Nystagmus
HNF1B -> Unilateral Multicystic Dysplastic Kidney
NPY -> Unilateral Nasal Obstruction
EFNB2 -> Unilateral lobar pulmonary agenesis
EFNB2 -> Unilateral lung agenesis
DLK1, MEG3, RTL1 -> Uniparental disomy, paternal, chromosome 14
PACS2 -> Unspecified neurodevelopmental disorder
CSTB, SCARB2, PRICKLE1 -> Unverricht-Lundborg Syndrome
EDNRA -> Upper Airway Resistance Sleep Apnea Syndrome
EZH2 -> Upper Extremity Deformities, Congenital
BCHE, PLAT -> Upper Extremity Paresis
LEPR, RPGR, FBLN5 -> Upper Respiratory Infections
AHR -> Ureteral Neoplasms
CHRM3 -> Urethral obstruction sequence
NT5C3A -> Uridine 5-Prime Monophosphate Hydrolase Deficiency, Hemolytic Anemia due to
AHR -> Urinary Bladder Calculi (disorder)
CHRM2 -> Urinary Bladder Neurogenesis
EDN1 -> Urinary Retention
POMC, NOS2 -> Urinary tract infection
